Organism: Homo sapiens
Source: Alliance of Genome Resources disease annotations
Evidence codes: IEA electronic annotation

Associated genes (2):
- BMP4 (bone morphogenetic protein 4): marker via orthology, IEA based on Bmp4 (Rno)
- FGFR2 (fibroblast growth factor receptor 2): marker via orthology, IEA based on Fgfr2 (Rno)

Further genes annotated to more specific terms (17):
- ZIC3 (Zic family zinc finger 3)
- IFT172 (intraflagellar transport 172)
- CTNNA3 (catenin alpha 3)
- MYCN (MYCN proto-oncogene, bHLH transcription factor)
- HNF1B (HNF1 homeobox B)
- TBC1D32 (TBC1 domain family member 32)
- SHH (sonic hedgehog signaling molecule)
- PCSK5 (proprotein convertase subtilisin/kexin type 5)
- MIMS1 (mitochondrial inner membrane structural 1)
- FN1 (fibronectin 1)
- DRD1 (dopamine receptor D1)
- GLI2 (GLI family zinc finger 2)
- CPLANE2 (ciliogenesis and planar polarity effector complex subunit 2)
- TGFB1 (transforming growth factor beta 1)
- NOG (noggin)
- QSOX1 (quiescin sulfhydryl oxidase 1)
- DYNC2H1 (dynein cytoplasmic 2 heavy chain 1)

Disease: tracheal disease
Diseases involving the TRACHEA.
Identifier: DOID:3225
Synonyms: tracheal diseases; tracheal disorder
Parent terms: is a respiratory system disease; is a upper respiratory tract disease
Child terms with annotated genes: tracheal stenosis (3); Tracheoesophageal Fistula (14)
